Kinase: PRKDC (protein kinase, DNA-activated, catalytic subunit)
Species: Homo sapiens
Database: KEA3, HIPPIE library
Content: binding partners from HIPPIE

Interacting proteins (371):
AAVS1, ABL1, ADRB2, AHSA1, AICDA, AIRE, AKT1, AKT2, AKTIP, ALOX15, ANAPC2, ANXA2, AP1B1, AP2M1, APEX1, APLF, AR, ARHGEF6, ASB5, ATG101, ATG4C, ATM, ATOH1, ATRIP, ATRX,
AUP1, BAG3, BCL2L1, BECN1, BIRC5, BMI1, BMPR1A, BRCA1, BRD1, C1D, CAMKK2, CASP2, CASP3, CBFA2T2, CBX3, CCDC8, CCNB1, CCNC, CD81, CDC34, CDC5L, CDC73, CDK2, CDK8, CDK9,
CENPA, CFTR, CHAF1A, CHD1L, CHD3, CHD4, CHEK1, CHEK2, CHUK, CIB1, CLK1, CLN3, CNN3, COPE, COPS5, CPN1, CRY1, CRY2, CSNK1A1, CSNK1E, CSNK2A1, CSNK2A2, CSTA, CTDP1, CTNNB1,
CTPS2, CUL3, CUL5, CUL7, CWC27, CYLD, DCAF1, DCLRE1B, DCLRE1C, DDA1, DDX5, DEAF1, DHX38, DHX9, DNAJC7, DTNBP1, DUX4, E2F3, E4F1, EED, EEF1A1, EEF1G, EEF2, EEF2K, EFTUD2,
EGFR, EGLN3, EHD1, EIF2S2, ELAVL1, ELP1, EMD, EP300, EPHA1, ERG, ESR1, ESR2, ETS1, ETV1, FAF2, FAM161A, FBXO6, FLII, FN1, FOXRED2, FZR1, GABARAP, GABARAPL1, GABARAPL2, GOLPH3,
GRB2, GRK5, GSK3A, GSK3B, GTF2I, GTPBP4, GZMB, H1-1, H1-2, H2AX, HDAC11, HDAC3, HDAC5, HDGF, HDLBP, HEXIM1, HIF1A, HMGB1, HMGB2, HNRNPA1, HNRNPC, HNRNPR, HOXB7, HOXC4, HSF1,
HSP90AA1, HSP90AB1, HSPA5, HSPA8, IGFBP3, IKBKB, IKBKG, ILF2, ILF3, ILK, IQCB1, ISG15, ITGA4, JUN, KAT2A, KAT5, KAT8, KIAA1217, LAMC3, LARP7, LGR4, LIG4, LMNA, LNX1, LPAR4,
LRRFIP1, LRRK2, LYN, MAP1LC3A, MAP1LC3B, MAP3K3, MAPK8, MAPK9, MAPKAP1, MBP, MCM2, MCM3, MCM4, MCM5, MCM6, MCM7, MDC1, MDM2, MED13, MED19, METTL1, METTL14, METTL3, MEX3C, MGMT,
MKNK1, MLH1, MORF4L1, MORF4L2, MRE11, MSH6, MSL3, MTF1, MTNR1B, MTOR, MYC, NBN, NCF1, NCF2, NCF4, NCOA6, NEDD8, NEK4, NFATC2, NFKB1, NFKB2, NFKBIE, NIPSNAP2, NKX2-1, NOS2,
NOTCH1, NR1H4, NR3C1, NRXN1, NSD2, NTRK1, NUCB1, NUP107, NUP85, NUPR1, OBSL1, ORC2, OXSR1, PAN2, PARP1, PCNA, PDX1, PGR, PHGDH, PHKG2, PIDD1, PIH1D1, PINK1, PMS2, PNKP,
POLD1, POT1, POU2F1, PPEF1, PPP2CA, PPP6C, PPP6R1, PPP6R2, PPP6R3, PRDX1, PRKAA1, PRKAB2, PRKACB, PRKAG2, PRKCD, PRKDC, PTER, PTS, PWWP2B, RAD17, RAD18, RAD21, RAD50, RARA, RASSF1,
RBM25, RBP2, RECQL5, RELA, RELB, RFC2, RFXANK, RIOK1, RIOK2, RIPK3, RIPK4, RMND5A, RNF123, RNF144A, RNF144B, RNF4, RNF8, RPA1, RPA2, RPA3, RPS11, RRP1B, RTCB, RUVBL2, RYK,
SGO1, SHC1, SIRT7, SKI, SLC25A1, SMARCA5, SMARCAD1, SNRPA, SNW1, SP1, SPDL1, SPI1, SRF, SRP14, SRP54, SRSF10, STAU1, STK25, SUMO1, SUMO2, SYNCRIP, SYNE2, SYNJ2, TBC1D28, TELO2,
TERF1, TES, TGFB1, THOC6, THRA, THRB, THYN1, TIAM2, TINF2, TMPO, TNFRSF1A, TNFRSF1B, TOP1, TOP2A, TP53, TP53RK, TPR, TPTE, TRA2B, TRADD, TREX1, TRIM25, TTI1, TTI2, U2AF2,
UBAC2, UBD, UBE2I, UBXN6, USF1, VCAM1, WRN, XPA, XRCC1, XRCC4, XRCC5, XRCC6, YBX1, YWHAB, YWHAG, YWHAQ, YWHAZ, YY1, ZIC2, ZNF598, ZNF746
